Organism: Homo sapiens
Source: Gene Ontology annotations
Aspect: biological process
Evidence codes: ISS sequence or structural similarity

Genes annotated directly (2):
- WNT16 (Wnt family member 16): involved in, ISS PMID:16258938
- WNT5A (Wnt family member 5A): involved in, ISS PMID:16258938

GO term: optic cup formation involved in camera-type eye development
The developmental process pertaining to the initial formation of the optic cup, a two-walled vesicle formed from the optic vesicle.
Identifier: GO:0003408
Parent terms: is a anatomical structure formation involved in morphogenesis; part of optic cup morphogenesis involved in camera-type eye development
